Curated Gene Ontology annotations of one organism
Evidence codes: ISS sequence or structural similarity

host cell cytoplasmic vesicle (cellular component, GO:0044161)
- P90245 (Genome polyprotein 1): located in, ISS

Organism: Barley mild mosaic virus (strain Na1)
